# intermediate filament bundle assembly

Organism: Homo sapiens
Source: Harmonizome dataset GO Biological Process Annotations 2025
Set type: biological process
Association: gene-biological process associations from curated gene annotations
Measurement: association by literature curation

The formation of the bundles of intermediate filaments. Intermediate filament-associated proteins (IFAPs) cross-link intermediate filaments with one another, forming a bundle or a network, and with other cell structures, including the plasma membrane. The organization of intermediate filaments and their supportive function in various cells types depends in large part on their linkage to other cell structures via IFAPs. (Gene Ontology, GO_0045110)

Genes (8):
- KRT14 (keratin 14)
- PKP2 (plakophilin 2)
- EPPK1 (epiplakin 1)
- NEFM (neurofilament medium chain)
- NEFL (neurofilament light chain)
- BBLN (bublin coiled coil protein)
- NEFH (neurofilament heavy chain)
- PKP1 (plakophilin 1)

Link: http://amigo.geneontology.org/amigo/term/GO:0045110
